double-stranded DNA helicase activity (GO:0036121)
Mus musculus, miEAA, GO Annotations indirect mature

microRNAs (3):
- mmu-miR-3089-5p
- mmu-miR-743b-5p
- mmu-miR-3102-3p
